PPP2R2B (Homo sapiens): relations recorded in MSigDB transcription factor motif sets

PPP2R2B has its expression controlled by AHR; AR; CDC5L; E4F1; FOXA1; FOXC1; FOXF2; FOXJ1; FOXL1; FOXO4; FOXQ1; GATA1; HNF1A; HOXA5; IL10; JUN; LEF1; LHX3; MAFG; MAX; MAZ; MEIS1; MTF1; MYC; MYOD1.
PPP2R2B has its expression controlled by NFE2L1; NFE2L2; NKX2-1; NR3C1; PAX2; PAX4; PAX8; PCBP1; POU1F1; POU2F1; POU3F2; RFX1; RXRA; SMAD4; SOX5; SOX9; SP1; SRY; TCF3; TEF; TFCP2; TGIF1; VDR; VSX1; YY1.
PPP2R2B has its expression controlled by ZEB1.